Organism: Homo sapiens
Source: miEAA, NPInter mature

microRNAs (21):
- hsa-miR-513b-5p
- hsa-miR-520a-3p
- hsa-miR-520c-3p
- hsa-miR-136-3p
- hsa-miR-9-3p
- hsa-miR-100-3p
- hsa-miR-374b-3p
- hsa-miR-320d
- hsa-miR-16-2-3p
- hsa-miR-374a-3p
- hsa-miR-320c
- hsa-miR-520b-3p
- hsa-miR-4301
- hsa-miR-605-5p
- hsa-miR-195-3p
- hsa-miR-3065-3p
- hsa-miR-320a-3p
- hsa-miR-320b
- hsa-miR-7-2-3p
- hsa-miR-548d-3p
- hsa-miR-7-1-3p

microRNA set: SNTB1
